ligase activity
Sus scrofa, Gene Ontology annotations

Catalysis of the joining of two molecules, or two groups within a single molecule, using the energy from the hydrolysis of ATP, a similar triphosphate, or a pH gradient.

Identifier: GO:0016874
Synonyms: synthetase activity
Parent terms: is a catalytic activity
Child terms with annotated genes: ligase activity, forming carbon-oxygen bonds (42); ligase activity, forming carbon-sulfur bonds (37); ligase activity, forming carbon-nitrogen bonds (48); ligase activity, forming carbon-carbon bonds (7); ligase activity, forming phosphoric ester bonds (9); proton-transporting ATP synthase activity, rotational mechanism (18)
Aspect: molecular function
Evidence codes: IEA electronic annotation

Genes annotated directly: enables, IEA (61):
A0A286ZPA7, A0A287ARG2, A0A287ARH9, A0A4X1SN16, A0A4X1W2Y5, A0A8W4FRB3, ACACA, ACACB, ANKFY1, BIRC6, CDC34, DARS2, GATB, GSS, LIG4, LOC100154647, LOC102165807, MCCC2, MDM2, PCCB, TTLL1, TTLL10, TTLL11, TTLL12, TTLL13,
TTLL3, TTLL4, TTLL5, TTLL6, TTLL7, TTLL8, TTLL9, UBE2A, UBE2B, UBE2C, UBE2D1, UBE2D2, UBE2D3, UBE2D4, UBE2E1, UBE2E2, UBE2E3, UBE2F, UBE2G2, UBE2H, UBE2I, UBE2J1, UBE2J2, UBE2K, UBE2L3,
UBE2L6, UBE2M, UBE2O, UBE2Q1, UBE2Q2, UBE2QL1, UBE2R2, UBE2S, UBE2T, UBE2W, UBE2Z

Further genes annotated to more specific terms (134):
A0A287A2B0, A0A287A3T5, A0A287BMJ3, A0A287BN31, A0A287BQK5, A0A8D0RAI5, A0A8W4F7B9, A0A8W4FIF9, A0A8W4FN03, AACS, AARS1, AARS2, AARSD1, ACSBG1, ACSBG2, ACSF2, ACSF3, ACSL1, ACSL3, ACSL4, ACSL5, ACSL6, ACSM3, ACSM4, ACSM5,
ACSS1, ACSS2, ACSS3, ADSS1, ADSS2, ASNS, ASS1, ATG7, ATP5F1A, ATP5F1B, ATP5F1C, ATP5F1D, ATP5ME, ATP5PB, ATP5PO, ATP6, ATP8, CAD, CARNS1, CARS1, CARS2, CPS1, CTPS1, CTPS2, DALRD3,
DARS1, DPH6, EARS2, EPRS1, F1SMF9, FARS2, FARSA, FARSB, FPGS, GARS1, GART, GCLC, GLUL, GMPS, HARS1, HARS2, HLCS, IARS1, IARS2, K7GS22, KARS1, LARS1, LARS2, LIG1, LIG3,
LOC100510957, LOC110261142, LRRC47, MARS1, MARS2, MCCC1, MOCS3, MTHFD1, MTHFD1L, MTHFS, NADSYN1, NAE1, NAPRT, NARS1, NARS2, PAICS, PARS2, PC, PCCA, PPCS, QARS1, QRSL1, RARS1, RARS2, RIMKLA,
RIMKLB, RLIG1, RTCA, RTCB, SAE1, SARS1, SARS2, SLC27A1, SLC27A2, SLC27A3, SLC27A4, SLC27A5, SLC27A6, SUCLA2, SUCLG1, SUCLG2, TARS1, TARS2, TARS3, TPGS1, TSLIG1, TTL, UBA1, UBA2, UBA3,
UBA5, UBA6, UBA7, VARS1, VARS2, WARS1, WARS2, YARS1, YARS2
